# protein localization to cell surface

Organism: Bos taurus
Source: Gene Ontology annotations
Aspect: biological process
Evidence codes: IBA biological aspect of ancestor; IEA electronic annotation; IPI physical interaction; ISS sequence or structural similarity

A process in which a protein is transported to, or maintained in, a location within the external part of the cell wall and/or plasma membrane.

Genes annotated directly (5):
- GGA1 (golgi associated, gamma adaptin ear containing, ARF binding protein 1): involved in, IBA; IEA
- UPK1B (uroplakin 1B): involved in, IPI with UPK3B PMID:12446744
- GGA2 (golgi associated, gamma adaptin ear containing, ARF binding protein 2): involved in, IBA; IEA
- USP4 (ubiquitin specific peptidase 4): involved in, ISS; IEA
- RIC3 (RIC3 acetylcholine receptor chaperone): involved in, IBA

Genes annotated directly: involved in, IEA (9):
ANGPT1, ARF6, FGF10, FGF7, GGA3, PLAUR, PRRT1, PTPRU, VPS54

Genes annotated directly: involved in, ISS (5):
CTNNB1, EMP2, MESD, STX4, UNC50

Identifier: GO:0034394
Synonyms: protein localisation at cell surface; protein localization at cell surface
Parent terms: is a intracellular protein localization
